# ZNF621 (zinc finger protein 621)

Organism: Homo sapiens
Source: ChEA3 tissue library, osteoblast
Content: genes co-expressed with the factor in samples of this tissue

Co-expressed genes (300):
PEAK1, ARHGEF12, TEAD1, BRD10, SESTD1, MIA3, PTPRG, LATS1, USP25, ELK4, GALNT1, RAB30, NF1, BMPR1A, LRRC37A16P, ARHGAP21, DCAF17, PLEKHM3, SERAC1, ZFYVE16, GABPA, RALGAPB, UBN2, CMTR2, KIDINS220,
KIAA0232, TTC28, SMG1, VPS13B, ULK2, FAT4, CAMSAP2, ZNF615, VPS36, ZBTB37, TRAPPC11, CFAP97, SLC30A4, TASOR, PHC3, ZYG11B, FER, SENP6, SCAF11, ZNF25, ZNF181, FGF14, LIMA1, BPTF, SOS2,
NCOA2, MPDZ, PGAP1, TBC1D5, AHR, ARHGAP5, RALGAPA1, CDC42BPA, INPP4A, WDR35, TRAM1, DNAH10, DOP1A, ZMYND11, NHLRC2, ROCK2, TJP1, NEK1, ZKSCAN8, ZNF529, FAM13B, NEO1, ZNF566, TAOK1, HEATR5A,
GSK3B, LURAP1L, NR2C2, USP34, PCGF5, SP1, MAP1A, ZC3H12B, PPM1A, UBE2D4, XPOT, RAB11FIP2, IDE, MED13, SEL1L, SH3YL1, GOLM2, AHNAK, ZNF623, MON2, BCLAF3, ANKRD50, SHPRH, ARHGAP32, HYCC2,
CGGBP1, NFX1, KRIT1, TBCEL, TRAPPC8, PTPN21, SMIM14, BICRAL, ZKSCAN1, SGMS2, BRAF, TAF1, SETX, SPPL2A, ZNF234, PIKFYVE, RAPGEF2, JAK2, TARBP1, LPGAT1, TTBK2, ZNF664, NBPF1, PDE5A, NSD3,
ZNF708, FBXW2, TDRD3, CPLANE1, DDR2, JMY, FBXL17, WNK1, ALPK2, ANK2, MAN1A2, PDZD8, CEP290, PHKB, NIPBL, SLC23A2, ZFYVE9, ZNF354C, SOS1, ETAA1, MKLN1, EEA1, ZNF81, RANBP9, EPC2,
ZNF441, CLIP1, ZNF655, MTX3, ANKIB1, ASH1L, NCOR1, GHR, EYA4, RAD50, HECTD1, MBNL1, KMT2C, CSDE1, AKAP11, ARHGAP28, RCOR3, SGMS1, FEM1B, USP24, DNAJC10, MAP3K2, ZNF570, UBR2, KDM1B,
SPOPL, ZC3H11A, BMPR2, DSTYK, FBXO11, ESYT2, INO80D, WDFY3, ATP11B, ZNF624, UBTD2, CCPG1, DPY19L3, TNKS2, UBE4A, STAG1, UBXN2B, KMT2E, PDS5A, SEPTIN11, ALDH1L2, XRN1, ZNF33A, KIF27, ZBTB10,
FCHSD2, HMCN1, SIKE1, PHF20L1, GNAQ, FAM171B, FAM8A1, PEX1, GAB1, TUT4, SPIN1, LCA5, FYRD1, RIMOC1, TPK1, DMXL1, ATMIN, TMEM168, TBC1D12, TCEA1, SAXO6, RIMKLB, KCTD3, TMCC1, CARF,
DPP8, KIAA1671, IARS1, RP11-266K4.1, HGSNAT, STRN, C6orf89, ZNF638, SENP7, TGFBR1, SLC30A1, FBN1, NBPF12, MYO9A, TOR1AIP1, RP11-113D6.10, SIPA1L1, ITGBL1, FRS2, PLXDC2, PRKAR1A, CROT, FOXC1, ATG2B, NAALADL2,
HCFC2, CYP1B1, NCKAP1, LRCH3, TNKS, ARHGEF10, ZNF491, DIS3L, ZRANB1, BMI1, RAB11FIP1P1, ZNF559, CCSER2, NCOA1, ZNF780B, HIVEP1, SPAG9, SOX6, FHIP2A, ATF7IP, PLEKHA8, EBF1, ZNF148, PTPN4, BLTP1,
ZNF594, SRGAP2C, SPIRE1, CLCC1, CCDC180, ZNF449, SNX21, PIGK, MDFIC, YTHDC2, ITSN2, EFR3A, CREB1, ZNF12, MMAA, SLC4A4, RNASEL, DNAH10OS, ZNF800, SPG11, FBXO25, TPP2, CLOCK, KCND3, VDAC1P8
